# PD224901

Organism: Homo sapiens
Source: Probes & Drugs

Targets (4):
- BMX (BMX non-receptor tyrosine kinase): cellular pActivity 7.95
- BTK (Bruton tyrosine kinase): covalent; biochemical pActivity 8.72; cellular pActivity 8.72
- EGFR (epidermal growth factor receptor): cellular pActivity 7.9
- ITK (IL2 inducible T cell kinase): cellular pActivity 5.72
